Organism: Mus musculus
Source: miEAA, Cellular miRNAome Highly expressed mature

microRNAs (15):
- mmu-miR-99b-5p
- mmu-let-7f-5p
- mmu-let-7c-5p
- mmu-miR-125b-5p
- mmu-miR-10b-5p
- mmu-let-7i-5p
- mmu-miR-27a-3p
- mmu-miR-199a-3p
- mmu-miR-26a-5p
- mmu-miR-21a-5p
- mmu-miR-22-3p
- mmu-miR-100-5p
- mmu-miR-92a-3p
- mmu-miR-127-3p
- mmu-miR-143-3p

microRNA set: Highly expressed in Muscle cell
